# eukaryotic 80S initiation complex

Organism: Homo sapiens
Source: Gene Ontology annotations
Aspect: cellular component
Evidence codes: IEA electronic annotation

A protein complex composed of the large and small ribosomal subunits, methionyl-initiatior tRNA, and the capped mRNA. The initiator tRNA is positioned at the ribosomal P site at the AUG codon corresponding to the beginning of the coding region.

Genes annotated directly (1):
- RPL38 (ribosomal protein L38): part of, IEA

Identifier: GO:0033291
Parent terms: is a translation initiation complex
